Gene set: Child Behavior Disorders
Species: Homo sapiens
Database: Harmonizome dataset CTD Gene-Disease Associations
Link: http://ctdbase.org/detail.go?type=disease&acc=MESH:D002653
Set type: disease
Association: gene-disease associations by manual literature curation
Measurement: association by literature curation

Genes (273):
DRD2 BDNF CYP3A4 FOS CYP2D6 CRH KCNH2 ABCB1 PRL TNF CAT IL6 DRD1 CYP1A2 NUPR1 HTR2C HMGCS1 CDK5 POMC FOSB DEPP1 GRIA2 NR3C1 GSTP1 MAOB
HTR2A DUSP1 CASP3 TH RGS4 BCL2 FOSL2 INHBE JUN MAPK8 RAPGEF4 GSK3B SLC22A2 CTNNB1 GAD1 KCNN2 SOD1 ENTPD5 CAMK4 ROCK2 JUNB GRM1 DRD4 CYP2C19 TEX261
CYP2E1 NR0B2 SNAP25 WIPI1 GABRA1 EGR1 TAC1 RELN HOMER1 SREBF2 CYP2B6 NPY PPP3CA MAOA TKT CCND1 GRIK2 CREB1 INS MAP2 NTS ARC RGS9 BAX SLC18A2
EZR NR1D1 GDPD3 SIGMAR1 CAMK2A PCP4L1 ADAM1A CLTB ATP6V1B2 IL10 VLDLR LDLR SERPINI1 NTRK2 CKB ATP5F1D EFNB1 CREM DRD3 EIF3A ABCC3 GSK3A CALM2 TAGLN INHA
SREBF1 TMEM184B PPARGC1A IL2 ALG9 PRKACA ABCG2 CALR GAD2 BACH1 MAPK1 RGS2 B3GALNT2 PENK AFMID GRM5 PSMB1 FABP1 CTRL GNAI2 PSMB9 HMGCR ASNS CSNK2A1 CYP3A5
MVP SECISBP2 EPC2 PARP1 CCND3 GSR GRIA3 HOMER3 OPRM1 IKBKG CYP2C9 DAB2 PRRC2A ATP5PB DNAJC15 SDAD1 NFKB1 MARCHF7 IGFBP1 AKT1S1 SUMF1 GSTM3 AKT1 PER1 POLR2F
PRPF38B ULK2 EIF5 NACC2 CYP2A6 AP2B1 LARGE1 HSP90AA1 KCNA1 TRIM25 NSFL1C ACIN1 RAN DNAJC5 SUV39H1 SIVA1 NR4A1 SNTG2 GDNF KCNAB1 GGPS1 GRIK5 MED13L PIK3R2 CTPS2
NDUFA13 SCG2 UCHL1 SLC17A6 PRKCA GSTM2 GAP43 UBTF SLC5A5 SPRED1 ATP5F1B GSTM1 PTPN21 PIM1 MAPK3 PPARG NDUFB2 CSNK1E TUBA8 SLC22A5 GCLC PLPP2 ARPP19 XRCC4 NSUN4
FAS SLC6A16 HDAC1 CDC14B SLC6A4 GNAI3 BICRAL CXXC5 NEFH SLC1A2 UCK2 SARS1 XDH SIRT2 TRAF5 PLP1 TP53 CTPS1 AACS TARS1 SLK LSS MAG CYP39A1 TTI1
CFAP97 GABRG2 UGT2B17 THRA PHIP MBD1 ALDH1A1 UBA52 ACTR3 DDX21 CMPK2 FMO1 GRIN2B FUBP1 DDIT3 PRLR VEGFA FGFR1 PPM1A ALAS1 PPP2R2A STX4 NFYB SMARCA2 CLIP1
GNAS CDK4 AP1AR COX18 ADCY5 BORCS5 PPP1CB GLS2 TCF3 GFRA2 GRINA SYN1 NAT2 EIF4B SLC13A2 NABP1 RECK CAMKK2 EGR2 IL4 PROSER3 CYP1A1 ST13
